Organism: Homo sapiens
Source: Probes & Drugs

Targets (5):
- HTT (huntingtin): biochemical pActivity 4.75
- HPGD (15-hydroxyprostaglandin dehydrogenase): biochemical pActivity 4.75
- RORC (RAR related orphan receptor C): biochemical pActivity 4.9
- ALDH1A1 (aldehyde dehydrogenase 1 family member A1): biochemical pActivity 4.4
- FTL (ferritin light chain): biochemical pActivity 4.4

Compound: PD230110
